microRNA set: eukaryotic translation elongation factor 1 complex
Species: Homo sapiens
Database: miEAA, miRPathDB GO Cellular component mature

microRNAs (2):
hsa-miR-149-5p, hsa-miR-93-3p
